Organism: Homo sapiens
Source: DisGeNET, all sources
Class: Congenital Abnormality

Score 0.1 to 0.3 (29):
NR5A1, AR, BUB1B, MYRF, CDH11, CYB5A, DHCR7, FGFR2, FZD2, MNX1, HOXA13, HOXD13, HSD3B2, IRF6, MTM1, POR, SALL1, SOX9, SRD5A2, SRY, TFAP2A, SEMA3E, MAMLD1, COLEC10, SPECC1L,
KIFBP, DACT1, CHD7, FAT4

Score below 0.1, mostly text-mined (1):
- HTC2 (hypertrichosis 2 (generalized, congenital))

Disease: Bifid scrotum
UMLS: C0341787
